# dilated cardiomyopathy 1J

Organism: Xenopus tropicalis
Source: Alliance of Genome Resources disease annotations
Evidence codes: IEA electronic annotation

A dilated cardiomyopathy that has material basis in mutation in the EYA4 gene on chromosome 6q23.2.

Associated genes (1):
- eya4 (EYA transcriptional coactivator and phosphatase 4): implicated via orthology, IEA based on EYA4 (Hsa)

Identifier: DOID:0110440
Synonyms: CMD1J; dilated cardiomyopathy with sensorineural hearing loss, autosomal dominant; neurosensory deafness with dilated cardiomyopathy; neurosensory hearing loss with dilated cardiomyopathy; sensorineural deafness with dilated cardiomyopathy; sensorineural hearing loss with dilated cardiomyopathy
Parent terms: is a monogenic disease; is a sensorineural hearing loss; is a dilated cardiomyopathy
